# sialylation (GO:0097503)

Organism: Mus musculus
Source: miEAA, GO Annotations indirect mature

microRNAs (35):
mmu-miR-9-5p, mmu-miR-211-5p, mmu-miR-374b-5p, mmu-miR-1930-5p, mmu-miR-204-5p, mmu-miR-743b-3p, mmu-miR-181a-5p, mmu-miR-26a-5p, mmu-miR-343, mmu-miR-1952, mmu-miR-1958, mmu-miR-301b-3p, mmu-miR-201-5p, mmu-miR-106b-5p, mmu-miR-19b-3p, mmu-miR-20a-5p, mmu-miR-200a-3p, mmu-miR-30e-5p, mmu-miR-200b-3p, mmu-miR-20b-5p, mmu-miR-465a-3p, mmu-miR-3059-5p, mmu-miR-741-3p, mmu-miR-429-3p, mmu-miR-465b-3p,
mmu-miR-106a-5p, mmu-miR-465c-3p, mmu-miR-200c-3p, mmu-miR-743a-3p, mmu-miR-7b-5p, mmu-miR-3062-5p, mmu-miR-93-5p, mmu-miR-17-5p, mmu-miR-149-5p, mmu-miR-369-3p
